ZNF707 (zinc finger protein 707)
Homo sapiens, ChEA3 tissue library, breast

Content: genes co-expressed with the factor in samples of this tissue

Co-expressed genes (300):
LMAN1L, NELFA, RADIL, AC138647.1, OR10A2, GFY, RP11-57A19.4, PGA4, MTCO3P41, RP11-467J12.2, DNM1P49, RP11-645C24.4, CLK4, OR7E1P, RP11-435I10.6, RP11-260N14.1, AC009500.2, OR4F1P, SIGLEC18P, RP11-350G8.4, RP11-451O13.1, RP11-335E14.1, AC114755.4, AC012362.3, RP11-241I20.1,
RP11-431K24.2, FAM86B3P, RP13-34L8.7, TRBV22-1, CSPG4P5, RP11-347C12.8, RP11-126F18.2, SUB1P2, IFNNP, FEN1P1, CTC-431G16.3, KIAA1755, YWHABP1, CTD-2197M16.1, RP11-2L13.1, OR52P2P, ALG1L13P, HLA-DPA3, DDX18P6, KCNQ2, HMGB3P19, RP11-810P12.1, RYR1, PANX3, OR7E15P,
ST13P5, AL022344.2, RGP1, PPIAP19, ZNF426, MTATP6P21, CEACAMP11, TUBB2B, RP11-146P2.1, OR9I2P, WFDC13, MARK2P13, PCNAP1, RP5-965K10.3, LL22NC03-84E4.13, SNRPGP3, RPSAP17, CHCHD4P3, ZNF256, RP11-19P22.6, RP11-121C6.4, TRIM50, RPL26P34, HNRNPCL3, CYP4A26P,
RP11-471B18.1, NRBF2P4, OR2L3, DUSP5P2, NOS2P1, RP3-384D21.2, FBXO31, DUX4L7, IGLV3-26, MTCO3P35, RPL21P112, AC013442.1, CYP4F24P, PIGZ, USP17L27, USP17L28, USP17L29, USP17L30, CHRND, RP11-353J17.3, RPL22P19, IGHVII-26-2, GOLM2P1, FSCB, CUL1P1,
HIPK4, ENPP7P13, PDE6C, AP000436.4, WBP1LP10, IGLV3-13, GSTM4, KLF17P2, KRT8P13, RP11-325P15.1, CTD-2007F2.1, RP11-547L9.1, CNOT4P1, RP11-560L11.1, RP11-407N8.4, OR5D16, CHCHD2P5, OTOL1, FTLP5, MTATP6P22, MIOXP1, RPS6P23, BANF2, RP11-347J14.4, SCP2D1,
RP11-822E23.4, RPL29P30, RP11-378I6.2, RP11-697E2.12, RP11-666O2.1, OR2N1P, PGA3, CH17-333M13.1, RPL31P47, STK11IP, OR5B19P, RP11-885B4.2, USP17L24, USP17L25, USP17L26, RLBP1, CST11, DEFB107A, KRT18P2, RPS2P2, ZNF343, RP11-822E23.5, RP11-643N23.1, RP13-75G22.1, RP5-1053E7.3,
CH17-8C20.4, BSNDP4, ADAM6, OR10AC1, FOXN3P1, RP11-736K12.1, RP11-72M10.8, BIN1, TPTE2P3, RP11-1114A5.6, TIMM21, OR7E105P, RP11-174F8.1, DUX4L20, DUX4L22, DUX4L23, DUX4L24, AC026369.1, HNRNPA1P17, LHX3, TTLL2, FAM90A17, CTD-2206N4.4, ZNF557, TMEM114,
HTR1D, RPSAP62, OR11H6, RP11-274J7.3, TAS2R42, SLC16A1P1, IFNL4P1, PGLYRP4, DEFB107B, IGHVIII-26-1, RP11-153M7.1, RP11-395M19.1, RP11-462H3.2, WFDC10A, RP11-51L5.4, RP11-19P22.2, CYP3A51P, MTND6P6, ZNF454, GFRA4, RP1-43O17.2, ISCU, GS1-111G14.1, LEUTX, TLX1,
HS3ST6, COQ8A, NPAP1P2, KIF2B, RASSF5, UBTFL1, RP11-810K23.6, OR4N1P, RP11-16O13.1, CCDC142, RNF112, RPL4P1, TPK1, DSTNP2, NUBP1, RP11-15B24.3, NAALADL1, RP11-1109M24.15, HSD11B2, AC012454.4, MLIP, CEACAMP10, NPAS1, MTND5P25, SPNS2,
OR52E6, OR4C12, AP000654.5, TACR3, CD5, FOXN4, GOLGA8R, TATDN3, AC079776.4, TAS2R5, OR4X2, SPN, RPSAP63, KCNJ9, TEPSIN, KRTAP10-7, AC006466.5, TRIM34, KIRREL3, GSC, OR4K14, LRTM2, RP11-15J10.8, CH17-164J11.1, AC092642.1,
RP11-420A21.1, ZPR1P1, CSPG4P4Y, CSPG4P3Y, MTCO3P45, RP11-566K19.5, SLC2A7, KCNS2, MRPS18AP1, RP13-580B18.1, DNM1P34, AC005351.1, RP11-692C23.1, SFTPB, SPECC1L-ADORA2A, UNCX, OR4A16, GJB3, HAUS4P1, GTF2IP20, SULT4A1, PSMD10P2, ARNT2, POMGNT2, ATP6V0D1,
RFPL4AP1, CYP3A7-CYP3A51P, AC105339.1, LRRC37A7P, ZNF230, ARL2BPP3, FKBP6, ELOA2, TMPRSS11BNL, VRTN, CROCCP2, HERC2P9, RP11-627D16.2, PPATP1, CACNA1F, CLUHP8, HHIPL1, RP5-828K20.1, C1QL2, RP11-443I9.1, B9D1, GDF3, CCND3P1, SLC22A8, SLC7A14
